Gene list: GOCC_INTERMEDIATE_FILAMENT
Species: Mus musculus
Database: MSigDB 2026.2.Mm, GO cellular component
Description: intermediate filament
Exact source: GO:0005882

Members (175):
Krtap12-20, Pkp2, Krtap1-5, Krt25, Krtap10-34, Krt6a, Prph, Krt34, Sync, Krtap4-8, Krt86, Lmnb2, Nme2, Krtap10-31, Krtap10-24, Krt39, Mns1, Krtap4-20, Krtap1-3, Krt85, Krt23, Tchp, Krt26, Krt80, Jup,
Krt35, Evpl, Krt40, Krtap4-26, Krt28, Vmac, Krt73, Krtap10-22, Krt20, Gsn, Bfsp2, Krt33b, Krtap9-3, Krt10, Krt87, Krtap4-23, Ppl, Krtap27-1, Gper1, Krtap26-1, Krtap10-4, Gja1, Krtap10-10, Bfsp1, Krt4,
Bbln, Krtap4-2, Krtap5-25, Krt17, Krtap3-2, Krtap4-25, Krtap31-2, Krtap4-21, Krt14, Krt78, Krtap4-6, Krt7, Adora2a, Tlk2, Upp2, Krt13, Krt31, Krtap13-21, Des, Krtap9-20, Krtap4-9, Fam83h, Krt76, Gm5478, Krt24,
Krtap4-7, Krt9, Fbf1, Krt12, Eppk1, Krtap4-16, Dyrk1a, Krtap9-21, Macf1, Csnk1a1, Htr2a, Nes, Krtap24-1, Krt72, Krtap13-24, Krtap12-23, Krtap10-27, Pcp4, Krtap12-21, Lmnb1, Krt2, Krtap9-1, Krt71, Krt84, Krtap3-3,
Krtap1-4, Krtap4-24, Krt19, Krtap31-1, Krtap10-35, Krtap13-23, Synm, Krt8, Hspa8, Ldlrap1, Dst, Krt75, Gm5414, Krtap4-13, Krtap10-21, Krtap3-1, Lmna, Krtap10-28, Krtap13-22, Ina, Krt42, Narf, Nme1, Krtap16-1, Nefh,
Krt90, Rtn2, Dmd, Nefm, Casp14, Krt33a, Krtap10-30, Krtap12-1, Krt32, Krt27, Krtap10-26, Krtap4-1, Plec, Krtap9-22, Shank2, Nrp1, Krt81, 2310079G19Rik, Krtap13, Myo5a, Krt77, Krt1, Krtap31-3, Krtap9-5, Nefl,
Lmntd2, Krtap12-22, Krt83, Eif6, Slc1a4, Krt36, Krtap4-22, Krtap13-20, Krtap13-1, Cldn11, Krt6b, Krtap10-23, Krtap10-33, Krt79, Krtap4-27, Dsp, Krtap11-1, Vim, Krt82, Krtap10-32, Krt15, Krt16, Krt5, Krt18, Gfap
